Organism: Homo sapiens
Source: Harmonizome dataset HMDB Metabolites of Enzymes
Set type: metabolite
Association: protein-metabolite associations by manual literature curation
Measurement: association by literature curation

Genes (34):
- APOA1 (apolipoprotein A1)
- APOA4 (apolipoprotein A4)
- APOA5 (apolipoprotein A5)
- APOB (apolipoprotein B)
- APOC3 (apolipoprotein C3)
- APOE (apolipoprotein E)
- CD36 (CD36 molecule (CD36 blood group))
- CEL (carboxyl ester lipase)
- CES1 (carboxylesterase 1)
- CETP (cholesteryl ester transfer protein)
- CPT1A (carnitine palmitoyltransferase 1A)
- CPT1B (carnitine palmitoyltransferase 1B)
- CPT2 (carnitine palmitoyltransferase 2)
- DGAT1 (diacylglycerol O-acyltransferase 1)
- DGAT2 (diacylglycerol O-acyltransferase 2)
- LIPA (lipase A, lysosomal acid type)
- LIPC (lipase C, hepatic type)
- LIPE (lipase E, hormone sensitive type)
- LIPF (lipase F, gastric type)
- LIPG (lipase G, endothelial type)
- LPL (lipoprotein lipase)
- MGLL (monoglyceride lipase)
- MOGAT1 (monoacylglycerol O-acyltransferase 1)
- MOGAT2 (monoacylglycerol O-acyltransferase 2)
- MOGAT3 (monoacylglycerol O-acyltransferase 3)
- MTTP (microsomal triglyceride transfer protein)
- P4HB (prolyl 4-hydroxylase subunit beta)
- PLB1 (phospholipase B1)
- PNLIP (pancreatic lipase)
- PNLIPRP1 (pancreatic lipase related protein 1)
- PNLIPRP2 (pancreatic lipase related protein 2 (gene/pseudogene))
- PNPLA3 (patatin like domain 3, 1-acylglycerol-3-phosphate O-acyltransferase)
- PNPLA4 (patatin like domain 4, phospholipase and triacylglycerol lipase)
- SLC27A1 (solute carrier family 27 member 1)

Set: TG(15:0/18:2(9Z,12Z)/22:5(7Z,10Z,13Z,16Z,19Z))
Link: http://www.hmdb.ca/metabolites/HMDB43421
